GO term: GTPase inhibitor activity
Species: Bos taurus
Database: Gene Ontology annotations
Description: Stops, prevents or reduces the activity of any enzyme that catalyzes the hydrolysis of GTP to GDP and orthophosphate.
Identifier: GO:0005095
Parent terms: is a enzyme inhibitor activity; is a GTPase regulator activity
Aspect: molecular function
Evidence codes: IBA biological aspect of ancestor; IEA electronic annotation; ISS sequence or structural similarity

Genes annotated directly (3):
- PDE6D (phosphodiesterase 6D): enables, ISS
- RTKN (rhotekin): enables, IBA; IEA
- DGKI (diacylglycerol kinase iota): enables, IEA
